# CNP

Organism: Homo sapiens
Source: miEAA, miRTarBase mature

microRNAs (6):
hsa-miR-124-3p, hsa-miR-16-5p, hsa-miR-30a-5p, hsa-miR-345-5p, hsa-miR-615-3p, hsa-miR-874-3p
